Phenotype: FYPO:0010099
Species: Schizosaccharomyces pombe
Database: PomBase single-locus phenotype annotations
Identifier: FYPO:0010099

Genes whose perturbation gives this phenotype (1):
- mga2 (IPT/TIG ankyrin repeat-containing transcription regulator): mga2delta (deletion, Substance quantification) PMID:42562571
